Organism: Homo sapiens
Source: MSigDB 2026.2.Hs, GO biological process

Members (8):
- ANLN (anillin, actin binding protein)
- ANO6 (anoctamin 6)
- EMP1 (epithelial membrane protein 1)
- EMP2 (epithelial membrane protein 2)
- EMP3 (epithelial membrane protein 3 (MAM blood group))
- MYLK (myosin light chain kinase)
- P2RX7 (purinergic receptor P2X 7)
- PMP22 (peripheral myelin protein 22)

Gene set: GOBP_BLEB_ASSEMBLY
bleb assembly
Exact source: GO:0032060
